Organism: Bos taurus
Source: Gene Ontology annotations
Aspect: molecular function
Further genes annotated only to more specific terms: 342
Evidence codes: IBA biological aspect of ancestor; IDA direct assay; IEA electronic annotation; ISS sequence or structural similarity

Genes annotated directly (8):
- NAPSA (napsin A aspartic peptidase): enables, ISS; IEA
- ADAM10 (ADAM metallopeptidase domain 10): enables, ISS; IEA
- IMMP2L (inner mitochondrial membrane peptidase subunit 2): enables, IBA; IEA
- TPP1 (tripeptidyl peptidase 1): enables, IBA; IEA; ISS
- RCE1: enables, ISS; IEA
- PRSS1 (cationic trypsin): enables, IDA PMID:11944892; IDA PMID:4338
- F9 (coagulation factor IX): enables, IDA PMID:6782101; ISS; IEA
- ECE1 (endothelin converting enzyme 1): enables, IDA PMID:7805846

Genes annotated directly: enables, IEA (30):
KLK13 TRABD2B CTSD ADAMTS20 ADAM17 ADAMTS13 ADAMTS3 MMP9 ELANE PCSK6 ATG4B MMP7 MMP8 SHH REN PAPPA ADAMTS15 KDM8 MME ACE MMEL1 PCSK1 MMP14 CLPP MMP3
NLN GZMM FAP ZMPSTE24 HTRA3

Genes annotated directly: enables, IEA; ISS (5):
- ADAMTS5 (ADAM metallopeptidase with thrombospondin type 1 motif 5)
- CASP3 (caspase 3)
- IDE (insulin degrading enzyme)
- MMP13 (matrix metallopeptidase 13)
- MMP2 (matrix metallopeptidase 2)

Genes annotated directly: enables, IBA (8):
JMJD7, PSMB9, PSMB10, PIK3IP1, PSMB5, PSMB6, PLG, PSMB8

Genes annotated directly: enables, ISS (5):
BACE1 CELA2 CTSB CTSH CTSV

Shown not to apply (2):
- HGF (hepatocyte growth factor): enables, IBA
- MST1 (macrophage stimulating 1)

GO term: endopeptidase activity
Catalysis of the hydrolysis of internal, alpha-peptide bonds in a polypeptide chain.
Identifier: GO:0004175
Parent terms: is a peptidase activity
Child terms with annotated genes: aspartic-type endopeptidase activity (48); cysteine-type endopeptidase activity (61); metalloendopeptidase activity (110); serine-type endopeptidase activity (170); threonine-type endopeptidase activity (9); signal peptidase activity (3); oligopeptidase activity (1)
